Organism: Homo sapiens
Source: Enrichr library Rummagene transcription factors
Set type: gene sets mined from supplementary tables of open-access papers
Resource: https://rummagene.com/

Genes (14):
ADCY4, AMY1A, AMY1B, AMY1C, AMY2A, AMY2B, CALML5, EGF, EGFR, EPHA4, IGF1R, ITGB1, KCNJ15, RXFP2

Gene list: PMC3102637-1471-2105-12-99-S2.XLSX-11 Sigpathways In AA P 0 001-Unnamed 33 TEAD1
Study: PMC3102637
